Phenotype: increased replication fork arrest at rDNA repeats
Species: Schizosaccharomyces pombe
Database: PomBase single-locus phenotype annotations
Description: A cellular process phenotype observed in the vegetative growth phase of the life cycle in which replication fork arrest at abnormal replication fork arrest at sites within the eukaryotic rDNA repeat spacer occurs to a greater extent than normal.
Identifier: FYPO:0003921
Synonyms: increased replication fork arrest at rDNA repeats during vegetative growth; increased replication fork arrest at ribosomal DNA repeats
Parent terms: is a abnormal replication fork arrest at rDNA repeats

Genes whose perturbation gives this phenotype (1):
- pfh1 (DNA repair and recombination protein): pfh1+ (wild_type, Knockdown, gel electrophoresis) PMID:22426534
